Set: GOBP_ALCOHOL_METABOLIC_PROCESS
Species: Mus musculus
Database: MSigDB 2026.2.Mm, GO biological process
Description: alcohol metabolic process
Exact source: GO:0006066

Members (368):
4933405O20Rik, Abca1, Abca2, Abca5, Abcc1, Abcg1, Abcg4, Abhd4, Acadl, Acadvl, Acat2, Acer1, Acer2, Acer3, Aco2, Acp3, Acss1, Acss2, Adcyap1r1, Adh1, Adh4, Adh5, Adh6a, Adh6b, Adh7,
Agk, Agt, Agtr1a, Agtr1b, Akr1a1, Akr1b1, Akr1b10, Akr1b7, Akr1b8, Akr1c13, Akr1c18, Akr1c19, Akr1c21, Akr1c6, Akr1d1, Akt1, Aldh1a1, Aldh1a2, Aldh1a3, Aldh1a7, Aldh1b1, Aldh2, Aldh3a2, Aldh3b1, Aldh3b2,
Alpl, Angptl3, Aplp2, Apoa1, Apoa2, Apoa4, Apoa5, Apob, Apoc1, Apoc3, Apoe, Apof, Apon, App, Aqp8, Arrb1, Arv1, Asah1, Asah2, Avpr1b, Awat2, Bco1, Bmp2, Bmp5, Bmp6,
Cacna1h, Cat, Cbr4, Ccdc3, Cd244a, Cebpa, Cel, Ces1a, Ces1b, Ces1c, Ces1d, Ces1e, Ces1f, Ces1g, Ces1h, Ces2a, Ces2c, Ces2e, Ces2g, Ces2h, Cftr, Ch25h, Chka, Chlsn, Clcn2,
Cln6, Cln8, Cnpy4, Coq2, Coq3, Cyp11a1, Cyp11b1, Cyp11b2, Cyp17a1, Cyp1a1, Cyp1a2, Cyp1b1, Cyp21a1, Cyp24a1, Cyp27a1, Cyp27b1, Cyp2r1, Cyp39a1, Cyp3a13, Cyp46a1, Cyp51, Cyp7a1, Dab2, Dbh, Degs2,
Dgat1, Dgat2, Dgkq, Dhcr24, Dhcr7, Dhdds, Dhfr, Dhrs2, Dhrs3, Dhrs4, Dhrs7, Dhrs7l, Dkk3, Dysf, Ebp, Ednrb, Enpp1, Ephx1, Ephx2, Erlin1, Erlin2, Errfi1, Fabp1, Faxdc2, Fdft1,
Fdps, Fdx1, Fdxr, Fech, Fgf1, Fgfr1, Fgfr4, Fgl1, Fkrp, Fmo5, G6pd2, G6pdx, Galk1, Galr2, Gba1, Gba2, Gch1, Gde1, Gdpd1, Gdpd3, Gk, Gk2, Gk5, Gm6993, Gnai1,
Gnb3, Got1, Gpd2, Gper1, Gpr146, Grk2, Grk3, H6pd, Hao1, Hmgcr, Hmgcs1, Hnf1a, Hsd11b2, Hsd17b6, Hsd17b7, Hsd3b1, Hsd3b7, Idh1, Idh2, Idh3a, Idh3b, Idh3g, Idi1, Idi2, Il4,
Impa1, Impa2, Inpp5a, Inppl1, Insig1, Insig2, Ip6k1, Ip6k2, Ip6k3, Ipmk, Ippk, Isyna1, Itpk1, Itpka, Itpkb, Itpkc, Kcnma1, Kpnb1, Lbr, Lcat, Ldlr, Lep, Lepr, Lhcgr, Lipa,
Lipc, Lipe, Lmf1, Lpcat3, Lrat, Lrp1, Lrp5, Lss, Mapk1, Marchf6, Mas1, Mbtps1, Mbtps2, Mecp2, Miox, Msmo1, Mttp, Mvd, Mvk, Myh9, Myof, Naaa, Napepld, Npc1l1, Npy1r,
Nsdhl, Ntsr1, Nudt10, Nudt11, Nudt3, Nudt4, P2ry1, P2ry6, Paqr3, Park7, Pcbd1, Pcbd2, Pck1, Pcsk9, Pctp, Pecr, Pex2, Pgp, Pip4p1, Plb1, Plcb1, Plcb3, Plcd1, Plcg1, Plcg2,
Plek, Plpp1, Plpp2, Plpp3, Pmp22, Pmvk, Pnlip, Pnpla2, Pon1, Pou1f1, Ppip5k1, Ppip5k2, Prkaca, Prkg1, Ptafr, Pten, Pth, Pth1r, Pts, Qdpr, Qki, Rbp1, Rbp4, Rdh1, Rdh10,
Rdh11, Rdh12, Rdh13, Rdh14, Rdh16, Rdh16f2, Rdh19, Rdh5, Rdh7, Rdh8, Rdh9, Rest, Retsat, Rpe65, Saa1, Sc5d, Scap, Scarb1, Scnn1b, Scp2, Sdr16c5, Sdr9c7, Sec14l2, Serpina12, Sgpp1,
Sgpp2, Slc5a3, Smpd1, Snca, Soat1, Soat2, Sord, Sphk1, Sphk2, Spr, Sptlc1, Sptlc2, Sptlc3, Sptssa, Sptssb, Sqle, Srd5a3, Srebf1, Srebf2, Star, Stard4, Sult1b1, Sult1e1, Sult2a1, Sult2a2,
Sult2a3, Sult2a4, Sult2a5, Sult2a6, Sult2a7, Sult2a8, Sult2b1, Synj1, Synj2, Thrb, Thtpa, Tkfc, Tm7sf2, Tnfsf4, Tpk1, Tsku, Ttc39b, Wnt4
